Organism: Danio rerio
Source: Gene Ontology annotations
Aspect: biological process
Evidence codes: IMP mutant phenotype

Genes annotated directly (1):
- vip (vasoactive intestinal peptide): acts upstream of or within, IMP PMID:38984720

Further genes annotated to more specific terms (1):
- and1 (actinodin1)

GO term: male mating behavior
The specific behavior of a male organism that is associated with reproduction.
Identifier: GO:0060179
Parent terms: is a mating behavior
Child terms with annotated genes: male courtship behavior (1)
